C5-methylcytidine-containing RNA reader activity
Drosophila melanogaster, Gene Ontology annotations

A protein adaptor that recognizes and binds an RNA molecule modified by C5-methylcytidine.

Identifier: GO:0062153
Parent terms: is a protein-RNA adaptor activity
Aspect: molecular function
Evidence codes: IBA biological aspect of ancestor; IDA direct assay; ISS sequence or structural similarity

Genes annotated directly (2):
- P32 (P32): enables, ISS; IBA
- yps (ypsilon schachtel): enables, IDA PMID:32015133
